Relations of Homo sapiens NDUFAF4 in MSigDB transcription factor motif sets, through Pathway Commons

NDUFAF4 has its expression controlled by MYC; NR3C1.